peptidyl-lysine N6-myristoyltransferase activity
Homo sapiens, Gene Ontology annotations

Catalysis of the transfer of a myristoyl group to the N6 nitrogen atom on a lysine residue of a peptide or protein molecule.

Identifier: GO:0018030
Parent terms: is a myristoyltransferase activity; is a catalytic activity, acting on a protein
Child terms with annotated genes: CoA-dependent peptidyl-lysine N6-myristoyltransferase activity (2)
Aspect: molecular function
Evidence codes: IDA direct assay; IEA electronic annotation

Genes annotated directly (2):
- NMT2 (N-myristoyltransferase 2): enables, IDA (has input ARF6) PMID:32103017; IEA
- NMT1 (N-myristoyltransferase 1): enables, IDA (has input ARF6) PMID:32103017; IDA PMID:32111831; IDA (part of protein localization to membrane; has input LAMTOR1; directly positively regulates protein-cysteine S-palmitoyltransferase activity) PMID:34999170; IEA
